# NONMMUG005196

Organism: Mus musculus
Source: miEAA, NPInter mature

microRNAs (5):
- mmu-miR-34b-5p
- mmu-miR-34c-5p
- mmu-miR-449a-5p
- mmu-miR-449b
- mmu-miR-449c-5p
